Organism: Danio rerio
Source: Gene Ontology annotations
Aspect: molecular function
Evidence codes: IBA biological aspect of ancestor; ISS sequence or structural similarity

Genes annotated directly (4):
- slc25a23b (solute carrier family 25 member 23b): enables, IBA
- slc25a24 (solute carrier family 25 member 24): enables, ISS
- slc25a25a (solute carrier family 25 member 25a): enables, ISS; IBA
- slc25a25b (solute carrier family 25 member 25b): enables, ISS; IBA

GO term: ATP:phosphate antiporter activity
Enables the transfer of ATP from one side of a membrane to the other according to the reaction: ATP(out) + phosphate(in) = ATP(in) + phosphate(out).
Identifier: GO:0140987
Synonyms: ATP:inorganic phosphate antiporter activity; inorganic phosphate:ATP antiporter activity
Parent terms: is a ATP transmembrane transporter activity; is a organophosphate:phosphate antiporter activity
